# UFM1 ligase activity (GO:0061666)

Organism: Mus musculus
Source: miEAA, GO Annotations indirect mature

microRNAs (1):
mmu-miR-9-5p
